microRNA set: ACOT12
Species: Homo sapiens
Database: miEAA, NPInter mature

microRNAs (1):
- hsa-miR-186-3p
